Organism: Homo sapiens
Source: miEAA, GO Annotations indirect mature

microRNAs (2):
hsa-miR-335-5p hsa-miR-124-3p

microRNA set: stereocilium membrane (GO:0060171)
